GO term: hormone metabolic process
Species: Sus scrofa
Database: Gene Ontology annotations
Description: The chemical reactions and pathways involving any hormone, naturally occurring substances secreted by specialized cells that affects the metabolism or behavior of other cells possessing functional receptors for the hormone.
Identifier: GO:0042445
Synonyms: hormone metabolism
Parent terms: is a metabolic process; is a regulation of hormone levels
Child terms with annotated genes: C21-steroid hormone metabolic process (15); androgen metabolic process (17); estrogen metabolic process (16); mineralocorticoid metabolic process (3); peptide hormone processing (21); melatonin metabolic process (1); thyroid hormone metabolic process (14); hormone biosynthetic process (21); hormone catabolic process (11); retinol metabolic process (37); retinoic acid metabolic process (13)
Aspect: biological process
Evidence codes: IEA electronic annotation; ISS sequence or structural similarity

Genes annotated directly (2):
- PAPSS2 (3'-phosphoadenosine 5'-phosphosulfate synthase 2): involved in, IEA
- ACE (angiotensin I converting enzyme): involved in, ISS; IEA

Further genes annotated to more specific terms (118):
A0A287APX3 A0A287B476 A0A287BB58 ACE2 ADAM10 ADH1C ADH4 AKR1B1 AKR1C1 AKR1C2 AKR1C3 AKR1D1 ALDH1A1 ALDH1A2 ALDH1A3 ALDH8A1 ANPEP ATP6AP2 AWAT2 CACNA1H CHST10 CHST8 CORIN CPQ CRYM
CTSK CTSV CYP11A1 CYP11B1 CYP17A1 CYP19A1 CYP19A2 CYP1A2 CYP1B1 CYP26A1 CYP26B1 CYP26C1 CYP2D6 CYP2W1 CYP46A1 DGAT1 DGAT2 DHRS3 DHRS4 DHRS7 DHRS9 DIO1 DIO2 DIO3 DUOX1
DUOX2 ECE1 ECE2 EDNRB ENPEP FDX1 FURIN HSD17B1 HSD17B10 HSD17B11 HSD17B2 HSD17B3 HSD17B4 HSD17B6 HSD17B7 HSD17B8 HSD3B1 IDE IYD LIPE LOC100512656 LOC100512795 LOC100513961 LOC100515049 LOC100626199
LOC110258194 LOC110259135 LOC403333 LRAT MED1 MME P4HB PCSK1 PCSK1N PCSK2 PCSK4 PCSK6 PLB1 PNLIP PNPLA2 PNPLA4 RBP1 RBP4 RDH10 RDH11 RDH12 RDH13 RDH14 RDH16 RDH8
REN RETSAT RPE65 SCG5 SDR9C7 SLC26A7 SLC30A8 SLC5A5 SPP1 SRD5A1 SRD5A2 STAR STAT5B SULT1B1 SULT1E1 TG TPO TSPO
